microRNA set: telomere maintenance via recombination (GO:0000722)
Species: Mus musculus
Database: miEAA, GO Annotations indirect mature

microRNAs (55):
mmu-miR-1187, mmu-miR-1198-5p, mmu-miR-1264-3p, mmu-miR-128-3p, mmu-miR-140-5p, mmu-miR-148a-3p, mmu-miR-148b-3p, mmu-miR-149-5p, mmu-miR-152-3p, mmu-miR-181a-5p, mmu-miR-181b-5p, mmu-miR-181c-5p, mmu-miR-181d-5p, mmu-miR-1896, mmu-miR-297a-5p, mmu-miR-297b-3p, mmu-miR-297b-5p, mmu-miR-297c-5p, mmu-miR-3064-5p, mmu-miR-3073a-5p, mmu-miR-3085-3p, mmu-miR-3110-5p, mmu-miR-328-3p, mmu-miR-329-3p, mmu-miR-337-3p,
mmu-miR-3470b, mmu-miR-362-3p, mmu-miR-466a-3p, mmu-miR-466a-5p, mmu-miR-466d-3p, mmu-miR-466d-5p, mmu-miR-466e-3p, mmu-miR-466e-5p, mmu-miR-466f-3p, mmu-miR-466i-3p, mmu-miR-466i-5p, mmu-miR-466k, mmu-miR-466l-5p, mmu-miR-466n-3p, mmu-miR-466p-5p, mmu-miR-466q, mmu-miR-467f, mmu-miR-467g, mmu-miR-511-3p, mmu-miR-5125, mmu-miR-543-3p, mmu-miR-582-3p, mmu-miR-669c-3p, mmu-miR-669f-3p, mmu-miR-669m-3p,
mmu-miR-6715-3p, mmu-miR-6997-3p, mmu-miR-743a-3p, mmu-miR-743b-3p, mmu-miR-881-3p
